MYB30 binding targets
Arabidopsis thaliana, Plant Cistrome DAP-seq (O'Malley et al. 2016)

Family: MYB
Product: myb domain protein 30
GEO sample: GSM1925437
Assay: DAP-seq on native, methylated leaf genomic DNA
Peaks: 1087
Target rule: peak summit from 1,000 bp upstream to 200 bp downstream of the gene start

Genes with a peak near their start (338):
ABCG12, ACLB-1, ACS9, ADT6, AGP19, AHP5, AK-LYS1, ALDH3F1, ARI8, AT1G01250, AT1G04230, AT1G04800, AT1G04810, AT1G06270, AT1G09310, AT1G09665, AT1G14270, AT1G15120, AT1G17620, AT1G19190, AT1G20100, AT1G20220, AT1G21530, AT1G21780, AT1G22470,
AT1G25460, AT1G26300, AT1G28000, AT1G28680, AT1G30640, AT1G33080, AT1G33170, AT1G35830, AT1G36942, AT1G44990, AT1G47970, AT1G48190, AT1G48750, AT1G49580, AT1G52630, AT1G54610, AT1G56230, AT1G58060, AT1G58070, AT1G58248, AT1G62030, AT1G66480, AT1G69030, AT1G69130, AT1G72240,
AT1G73090, AT1G73655, AT1G74240, AT1G74250, AT1G80230, AT1G80280, AT1G80290, AT2G01010, AT2G01023, AT2G02060, AT2G04400, AT2G05530, AT2G08986, AT2G14860, AT2G19680, AT2G22370, AT2G22420, AT2G23910, AT2G24700, AT2G27260, AT2G28940, AT2G31590, AT2G32785, AT2G35130, AT2G35615,
AT2G38544, AT2G38550, AT2G38600, AT2G40802, AT2G41170, AT2G42460, AT2G43260, AT2G43640, AT2G43720, AT2G43800, AT2G44320, AT2G44330, AT2G44410, AT2G46320, AT2G47530, AT3G02880, AT3G04590, AT3G05390, AT3G05400, AT3G06760, AT3G08890, AT3G09980, AT3G10185, AT3G10910, AT3G10912,
AT3G11150, AT3G11160, AT3G11285, AT3G15010, AT3G15534, AT3G17340, AT3G19895, AT3G22142, AT3G22540, AT3G24030, AT3G24850, AT3G26110, AT3G26115, AT3G26616, AT3G27570, AT3G27600, AT3G41761, AT3G41762, AT3G41979, AT3G42148, AT3G42150, AT3G43829, AT3G44450, AT3G45580, AT3G45673,
AT3G48020, AT3G49220, AT3G49820, AT3G50150, AT3G50682, AT3G50790, AT3G50840, AT3G51230, AT3G53294, AT3G54085, AT3G57310, AT3G58320, AT3G58800, AT3G58830, AT3G60450, AT3G63445, AT3G66652, AT4G02410, AT4G03100, AT4G04750, AT4G06599, AT4G08270, AT4G09810, AT4G12870, AT4G13820,
AT4G14746, AT4G15120, AT4G15545, AT4G15820, AT4G17280, AT4G21240, AT4G21620, AT4G23760, AT4G25030, AT4G26820, AT4G27190, AT4G28652, AT4G29030, AT4G30470, AT4G35850, AT4G36610, AT4G40045, AT5G03620, AT5G04160, AT5G06010, AT5G10340, AT5G11620, AT5G14035, AT5G15790, AT5G15870,
AT5G15880, AT5G16330, AT5G16720, AT5G17090, AT5G19485, AT5G20550, AT5G22820, AT5G23665, AT5G24760, AT5G25360, AT5G26060, AT5G26070, AT5G27980, AT5G37430, AT5G40270, AT5G40500, AT5G41675, AT5G43455, AT5G43460, AT5G47330, AT5G47350, AT5G47400, AT5G48205, AT5G48210, AT5G51780,
AT5G53710, AT5G53720, AT5G53895, AT5G55340, AT5G57123, AT5G58920, AT5G60060, AT5G60460, AT5G61835, AT5G62210, AT5G63145, AT5G63150, AT5G63480, AT5G64450, AT5G65300, AT5G66562, AT5G66631, ATA1, BCAT-1, BCAT4, BEN1, BIO1, CAB1, CAD9, CB5-B,
CBR, CEP3, CER2, CER4, CLPB4, CNGC16, CORI3, CPISCA, CRK27, CRLK1, CYP705A2, CYP71A28, CYP71B31, CYP86A1, CYP86C1, CYP96A4, DHNAT1, EMB1135, EMB3131, ENODL14, ERF1-3, ERF12, ERF71, ETG1, EXPA21,
F3H, FBA4, FCA, FHL, FLA2, FTM1, GCD1, GDH1, GILP, GLP10, GPAT4, GPAT8, GRP23, GRP7, GUT2, HCD1, HCF152, HEN4, HMGB5, HTH, J20, KCS10, KCS12, LAC16, LCB2,
LCV1, LP1, LRB1, LSH7, LSH9, LTP5, LysoPL2, MEKK3, MES13, MGT10, MIR157c, MIR408, MIR839, MIR869, MTHFR1, MTHFR2, MYB70, NDT1, NF-YB2, NF-YC4, NF-YC7, NOXY2, NPGR2, NRT2:1, NS1,
OEP16-3, OFP15, PAP29, PAS1, PHT2;1, PK1, PKS2, PLP8, PPI1, PREP2, PRP39-2, RAN3, RLK902, ROC4, ROP1, RPT2b, RTFL15, RUB1, scpl29, SDH6, SDR2, SEC8, SEN1, SHM4, SIRANBP,
SNOR108, SSL3, SUB1, THO5, TIL1, TOM7-2, TPX1, TRP1, TRX-M4, TTG2, WLIM2b, XBAT34, ZAT6
